Curated gene-disease associations, DisGeNET
Organism: Homo sapiens

Arnold-Chiari Malformation, Type IV: ERF
Aromatase deficiency: CYP19A1
Aromatic amino acid decarboxylase deficiency: DDC
Arrest of spermatogenesis: SYCP3
Arrhythmogenic Right Ventricular Dysplasia: PKP2, RYR2, SCN5A
Arrhythmogenic Right Ventricular Dysplasia, Familial, 10: DSG2
Arrhythmogenic Right Ventricular Dysplasia, Familial, 11: DSC2
Arrhythmogenic Right Ventricular Dysplasia, Familial, 12: JUP
Arrhythmogenic Right Ventricular Dysplasia, Familial, 8: DSP
Arrhythmogenic Right Ventricular Dysplasia, Familial, 9: PKP2
Arterial Occlusive Disease, Progressive, with Hypertension, Heart Defects, Bone Fragility, and Brachysyndactyly: YY1AP1
Arterial Occlusive Diseases: PLAT, PLAU, ZC3H12A
Arterial calcification of infancy: ENPP1, ABCC6
Arteriosclerotic Dementia: SDHAF1
Arteriovenous Malformations, Cerebral: KRAS, IL6
Arteriovenous malformation of liver: ACVRL1
Arteritis: CYP1A1, PON1, PROC
Arthralgia: MVK, CSF3
Arthritis, Bacterial: TNF, IFNG
Arthritis, Gouty: POMC
Arthritis, Infectious: TNF, IFNG
Arthritis, Suppurative: IFNG, TNF
Arthritis, Viral: IFNG, TNF
Arthrogryposis multiplex congenita, distal, X-linked: UBA1, ZC4H2
Arthrogryposis, renal dysfunction, and cholestasis 1: VPS33B, VIPAS39
Arthropathy: LTF
Arylsulfatase A Deficiency: ARSA
As If Personality: SLC6A4
Ascites: CHRM3
Aseptic Meningitis: IL6, ALB
Aseptic Necrosis of Bone: MMP2
Aseptic Necrosis of Femur Head: COL2A1, POMC, TRPV4
Aspartylglucosamidase (AGA) deficiency: AGA
Aspartylglucosaminuria: AGA
Asperger Syndrome: DISC1, SLC6A4, VIP
Aspergillosis: CLEC7A, CLEC1A
Asphyxia: IFT80
Asphyxiating Thoracic Dystrophy 1: ATD, TTC21B
Asphyxiating Thoracic Dystrophy 2: IFT80
Aspiration Pneumonia: NOS2
